Organism: Mus musculus
Source: Gene Ontology annotations
Aspect: molecular function
Evidence codes: ISO sequence orthology

Genes annotated directly (1):
- Cdkn1b (cyclin dependent kinase inhibitor 1B): enables, ISO

Further genes annotated to more specific terms (48):
Ankrd42, Casp3, Ccna1, Ccna2, Ccnb1, Ccnb2, Ccnb3, Ccnc, Ccnd1, Ccnd2, Ccnd3, Ccne1, Ccne2, Ccnf, Ccng1, Ccng2, Ccnh, Ccni, Ccnj, Ccnjl, Ccnk, Ccnl1, Ccnl2, Ccno, Ccnq,
Ccnt1, Ccnt2, Ccny, Ccnyl1, Cdk5r1, Cdk5r2, Cdkn1a, Cdkn1c, Cdkn2a, Cdkn2b, Cdkn2c, Cdkn2d, Cks1b, Cks1brt, Cks2, Cnppd1, Hexim1, Hexim2, Inca1, Kat2b, Mnat1, Sap30bp, Tex24

GO term: cyclin-dependent protein kinase regulator activity
Modulation of the activity of the enzyme cyclin-dependent protein kinase activating kinase.
Identifier: GO:0019914
Parent terms: is a protein kinase regulator activity
Child terms with annotated genes: cyclin-dependent protein serine/threonine kinase regulator activity (49)
